GO term: regulation of chondrocyte differentiation
Species: Sus scrofa
Database: Gene Ontology annotations
Description: Any process that modulates the frequency, rate or extent of chondrocyte differentiation.
Identifier: GO:0032330
Parent terms: is a regulation of cell differentiation; is a regulation of cartilage development
Regulates: regulates chondrocyte differentiation
Child terms with annotated genes: negative regulation of chondrocyte differentiation (14); positive regulation of chondrocyte differentiation (10); regulation of chondrocyte development (3)
Aspect: biological process
Evidence codes: IEA electronic annotation; ISS sequence or structural similarity

Genes annotated directly (3):
- MDK (midkine): involved in, IEA
- SCIN (scinderin): involved in, ISS
- SIX2 (SIX homeobox 2): involved in, IEA

Further genes annotated to more specific terms (22):
ADAMTS12 ADAMTS7 CCN4 CHADL EFEMP1 GDF5 GDF6 GREM1 LOXL2 NKX3-2 PKDCC PTPN11 RFLNA RFLNB SMAD7 SNAI2 SOX5 SOX6 SOX9 TGFBR1 ZBTB16 ZNF219
